microRNA set: GO0000239 pachytene
Species: Homo sapiens
Database: miEAA, miRWalk GO mature

microRNAs (1):
hsa-miR-192-5p
